Organism: Drosophila melanogaster
Source: Gene Ontology annotations
Aspect: molecular function
Evidence codes: IBA biological aspect of ancestor; IDA direct assay; IEA electronic annotation; IPI physical interaction; ISS sequence or structural similarity

Genes annotated directly (9):
- DENR (Density regulated protein): enables, IBA
- CG7488 (uncharacterized protein): enables, IBA
- CG15916 (uncharacterized protein): enables, ISS (has input mitochondrial small ribosomal subunit)
- eIF1 (eukaryotic translation initiation factor 1): enables, IBA
- pix (pixie): enables, IDA PMID:17392269; IBA
- CG4679 (uncharacterized protein): enables, IEA; ISS; IBA
- kra (krasavietz): enables, IDA PMID:17409115
- Zfrp8 (Zinc finger protein RP-8): enables, IDA PMID:26807849
- mIF3 (mitochondrial translation initiation factor 3): enables, ISS; ISS (part of mitochondrial translational initiation); ISS PMID:12095986

Shown not to apply (1):
- Pym (Partner of Y14 and Mago): enables, IDA PMID:24967911; IPI with RpL32 PMID:24967911; IPI with RpS6 PMID:24967911

GO term: ribosomal small subunit binding
Binding to a small ribosomal subunit.
Identifier: GO:0043024
Parent terms: is a ribosome binding
